Organism: Rattus norvegicus
Source: Gene Ontology annotations
Aspect: molecular function
Evidence codes: IBA biological aspect of ancestor; IDA direct assay

Genes annotated directly (1):
- Hcar2: enables, IDA PMID:19141678; IBA

GO term: nicotinic acid receptor activity
Combining with nicotinic acid to initiate a change in cell activity.
Identifier: GO:0070553
Synonyms: niacin receptor activity
Parent terms: is a G protein-coupled receptor activity
